ARL4D (Homo sapiens): relations recorded in curated interaction databases

ARL4D interacts with ABCF3 (BioGRID) [PMID 33961781]; ACACA (BioGRID) [PMID 35844135]; AKAP8 (BioGRID) [PMID 35844135]; APAF1 (BioGRID) [PMID 33961781]; APP (BioGRID) [PMID 21244100, 21832049]; ARF6 (BioGRID) [PMID 17804820]; ARL6IP1 (HPRD) [PMID 10508919]; ATP1A3 (BioGRID) [PMID 33961781]; AXL (BioGRID) [PMID 33961781]; BCLAF1 (BioGRID) [PMID 35844135]; BEND3 (BioGRID) [PMID 35844135]; BLM (BioGRID) [PMID 35844135]; BMS1 (BioGRID) [PMID 35844135]; C1orf35 (BioGRID) [PMID 35844135]; CCDC102B (IntAct/BioGRID) [PMID 25416956]; CELSR2 (BioGRID) [PMID 33961781]; CHCHD6 (BioGRID) [PMID 33961781]; CHD4 (BioGRID) [PMID 35844135]; CLSPN (BioGRID) [PMID 35844135]; CNPY4 (IntAct/HPRD) [PMID 16169070]; COIL (BioGRID) [PMID 35844135]; CYTH2 (BioGRID) [PMID 17804820]; DCLRE1A (BioGRID) [PMID 35844135]; DDX18 (BioGRID) [PMID 35844135]; DDX19B (BioGRID) [PMID 33961781].
ARL4D interacts with DDX50 (BioGRID) [PMID 35844135]; DHCR7 (BioGRID) [PMID 35844135]; DISC1 (BIND) [PMID 14623284]; DNAAF5 (BioGRID) [PMID 33961781]; DNAJA1 (IntAct/BioGRID/HPRD) [PMID 16169070]; DSC2 (BioGRID) [PMID 35844135]; EBNA1BP2 (BioGRID) [PMID 35844135]; EHMT1 (BioGRID) [PMID 35844135]; EHMT2 (BioGRID) [PMID 35844135]; EIF2B1 (IntAct/BioGRID/HPRD) [PMID 16169070]; EIF2S3 (BioGRID) [PMID 35844135]; EML4 (IntAct/BioGRID/HPRD) [PMID 16169070]; EPRS1 (IntAct/BioGRID/HPRD) [PMID 16169070]; ERBB2 (BioGRID) [PMID 33961781]; ESF1 (BioGRID) [PMID 35844135]; GPATCH1 (BioGRID) [PMID 35844135]; GPATCH4 (BioGRID) [PMID 35844135]; GRB14 (BIND) [PMID 14623284]; GTF2E2 (BioGRID) [PMID 35844135]; HELLS (BioGRID) [PMID 35844135]; HIRIP3 (BioGRID) [PMID 35844135]; HK2 (BioGRID) [PMID 33961781]; HNRNPA1 (BioGRID) [PMID 35844135]; HNRNPA2B1 (IntAct/BioGRID) [PMID 30021884, 35844135]; HNRNPK (BioGRID) [PMID 35844135].
ARL4D interacts with HNRNPM (BioGRID) [PMID 35844135]; HRNR (BioGRID) [PMID 35844135]; IFI30 (IntAct/BioGRID) [PMID 28514442, 33961781]; KIF4A (BioGRID) [PMID 35844135]; KNOP1 (BioGRID) [PMID 35844135]; KRT1 (BioGRID) [PMID 35844135]; KRT10 (BioGRID) [PMID 35844135]; KRT14 (BioGRID) [PMID 35844135]; KRT2 (BioGRID) [PMID 35844135]; KRT9 (BioGRID) [PMID 35844135]; LEMD3 (BioGRID) [PMID 35844135]; MAPK8IP3 (IntAct/BioGRID/HPRD) [PMID 16169070]; MCCC1 (BioGRID) [PMID 35844135]; MGA (BioGRID) [PMID 35844135]; MKI67 (BioGRID) [PMID 35844135]; MTR (BioGRID) [PMID 33961781]; MYBBP1A (BioGRID) [PMID 35844135]; NCBP2AS2 (BioGRID) [PMID 35844135]; NCL (BioGRID) [PMID 35844135]; NDRG1 (IntAct/BioGRID/HPRD) [PMID 16169070]; NFKB1 (BioGRID) [PMID 33961781]; NOC3L (BioGRID) [PMID 35844135]; NOL8 (BioGRID) [PMID 35844135]; NOLC1 (BioGRID) [PMID 35844135]; NOP2 (BioGRID) [PMID 35844135].
ARL4D interacts with NOP53 (BioGRID) [PMID 35844135]; NPM1 (BioGRID) [PMID 35844135]; OSBPL2 (BioGRID) [PMID 35844135]; OSBPL8 (BioGRID) [PMID 33961781]; OXSR1 (BioGRID) [PMID 33961781]; PC (BioGRID) [PMID 35844135]; PCCA (BioGRID) [PMID 35844135]; PCDH1 (BioGRID) [PMID 33961781]; PDS5A (BioGRID) [PMID 35844135]; PDXDC1 (BioGRID) [PMID 33961781]; PGAM1 (IntAct/BioGRID/HPRD) [PMID 16169070]; PPM1G (BioGRID) [PMID 35844135]; PRKCSH (IntAct/BioGRID/HPRD) [PMID 16169070]; PSME3 (BioGRID) [PMID 35844135]; PWWP3A (BioGRID) [PMID 35844135]; RAB13 (BioGRID) [PMID 33961781]; RAD23A (BioGRID) [PMID 33961781]; RARA (BioGRID) [PMID 35844135]; RBM14 (BioGRID) [PMID 35844135]; RBM19 (BioGRID) [PMID 35844135]; RCVRN (BioGRID) [PMID 33961781]; REXO4 (BioGRID) [PMID 35844135]; RIF1 (BioGRID) [PMID 35844135]; RPL24 (BioGRID) [PMID 35844135]; RPL3 (BioGRID) [PMID 35844135].
ARL4D interacts with RPL4 (BioGRID) [PMID 35844135]; RPS3A (BioGRID) [PMID 35844135]; RSL1D1 (BioGRID) [PMID 35844135]; SART1 (BioGRID) [PMID 35844135]; SF3B1 (BioGRID) [PMID 35844135]; SLC30A1 (BioGRID) [PMID 35844135]; SMAD1 (BIND/HPRD) [PMID 15761153]; SMAD2 (BIND/HPRD) [PMID 15761153]; SMURF1 (BIND/HPRD) [PMID 15761153]; SNRNP200 (BioGRID) [PMID 35844135]; SNRPN (IntAct/BioGRID/HPRD) [PMID 16169070]; SNX3 (BioGRID) [PMID 33961781]; SPTY2D1 (BioGRID) [PMID 35844135]; SUGP2 (BioGRID) [PMID 35844135]; SURF6 (BioGRID) [PMID 35844135]; TAF15 (BioGRID) [PMID 35844135]; TASOR2 (BioGRID) [PMID 35844135]; TBC1D9B (BioGRID) [PMID 33961781]; TBK1 (BioGRID) [PMID 33961781]; TCF12 (BioGRID) [PMID 35844135]; TCOF1 (BioGRID) [PMID 35844135]; TENT4B (BioGRID) [PMID 35844135]; TERF2 (IntAct/BioGRID) [PMID 28514442, 33961781]; TERF2IP (IntAct/BioGRID) [PMID 28514442, 33961781]; TGFBR1 (BIND/HPRD) [PMID 15761153].
ARL4D interacts with THRAP3 (BioGRID) [PMID 35844135]; TLE1 (IntAct/BioGRID/HPRD) [PMID 16169070]; TMEM230 (IntAct/HPRD) [PMID 16169070]; TRIP12 (BioGRID) [PMID 35844135]; TUBA3C (IntAct/BioGRID) [PMID 28514442, 33961781]; TUBA3D (IntAct) [PMID 28514442]; TUBB8 (BioGRID) [PMID 33961781]; TXNDC9 (BioGRID) [PMID 35844135]; UBR1 (IntAct/BioGRID/HPRD) [PMID 16169070]; UBXN6 (BioGRID) [PMID 33961781]; UNC119 (IntAct/BioGRID/HPRD) [PMID 16169070]; USP34 (BioGRID) [PMID 35844135]; USP36 (BioGRID) [PMID 35844135]; UTP14A (BioGRID) [PMID 35844135]; VCPIP1 (BioGRID) [PMID 33961781]; WDR36 (BioGRID) [PMID 35844135]; WIZ (BioGRID) [PMID 35844135]; XPO7 (BioGRID) [PMID 35844135]; ZFR (BioGRID) [PMID 35844135]; ZNF638 (BioGRID) [PMID 35844135]; ZRANB2 (BioGRID) [PMID 35844135].